Organism: Homo sapiens
Source: Harmonizome dataset GDSC Cell Line Gene Expression Profiles
Set type: cell line
Association: gene-cell line associations by differential expression of gene across cell lines
Measurement: gene expression by microarray

High expression (75):
ALPP, RNPEP, GMPS, CAPN1, TRIM17, RHOBTB3, SLC1A6, CEP57, DIO2, RBL2, USF2, ADAMTSL4, KRT8P12, PIGO, ZNRD2, TIMP2, BANF1, SIPA1, HFE, ZDHHC24, MRPL11, ITCH, WFDC2, MARCO, MMRN2,
CHD8, PLAAT3, PAK4, KDM1A, YWHAE, KIF3B, PTPN14, BCL7C, RIPOR1, TP53, ATXN3, ALPG, PAF1, B3GALT4, PLEKHG6, PIM1, MAP3K20, OLR1, GABARAPL1, MUC16, EHD1, MMP12, NABP1, THSD4, MAPRE1,
SASH1, PRPF8, URGCP, LTBP3, PACSIN3, TAF10, SF3B2, TEAD3, SERTAD3, TSKU, FIBP, ITGB4, RELA, KDM2A, CLMN, DPP3, UPK1A, SRCAP, BCKDK, CHKA, ZNF204P, CIB2, RAB1B, RLN2, PCDH7

Low expression (183):
SETMAR PPIP5K2 ZNF253 EXOG MBD2 PARP8 AGTPBP1 YTHDC2 POLI RBMS3 ARHGEF15 ZRSR2 TRAPPC10 LRBA PCNT RRP1B ZCCHC10 TAS2R4 PKNOX1 SETD4 HINT1 CA5BP1 TCL6 AK5 TNKS
DCUN1D4 GSTM5 YY2 SLC20A1 DCLRE1A RPA4 GLRA1 PRMT2 MAN1A1 RBPJ FBXW10B PPP2CA APC DMRT1 NARS1 KCNB1 AGPAT4 ADAM22 FEM1C NEUROD1 SMAD2 TLL2 PDHA1 NSG2 ELAVL4
DYRK1A ATP5F1A TIMM8A SLC1A1 RIOK2 MCM3AP SKP1 ATG12 PARG FTSJ1 ZNF250 LMAN1 SLC66A2 BCL2L10 RCBTB1 SHQ1 CCL25 CFHR2 ERBB4 TAS2R14 CCT6B GNA13 DAPK3 NHEJ1 ZNF24
CSPG5 IFNA4 PRELP GPRASP1 GORASP1 SNX2 BCS1L KRT38 RHOBTB1 DMXL1 UBE2G2 H2AC14 RBBP8 ATP8B4 GUCY1A1 INSL4 CDH11 RNF144A SERPINB7 TAS2R13 ANO2 PRKY EIF1AX DNASE1L3 YTHDF2
DCP2 ZNF208 CA5B RYR2 SDS COMMD3 PLCH1 ACTR8 TRDMT1 CDC37 PPP3R1 SRP19 ISOC1 AVIL GRHPR CAPN11 TMEM165 RNF138 ASPHD1 TTC3 TRPM6 MRPL34 COL2A1 CRTAC1 HSPA4
DOCK2 TRPM8 PSMG1 RAPGEF6 NXPE3 CD1B MYOG LOC51145 DCHS1 ZFP2 ZNF767P HNRNPDL CKMT2 SH3GL3 PAX8 MELTF PIAS2 RNF34 CSNK1G3 CCL27 HSD17B4 TPM3 RP2 AUTS2 KRT9
CREM NUDT2 MBD1 LOC157562 SLC43A1 CYSLTR1 MRPL20 LTK SLC39A6 DNAAF11 AFF4 SLC25A38 SPON2 GPR27 MPPED1 ABCF2 VPS26C SEC31B ASIC2 OXSR1 MAGEA4 GPC3 U2AF1 RCBTB2 FCGBP
OR2F2 PHF8 GK PCDHB3 GPR63 NPY5R TRHDE HCRTR2

Gene list: COLO-680N
disease: carcinoma, squamous cell (Cell Line Ontology, CLO_0002573)
